# plus-end directed microtubule sliding

Organism: Arabidopsis thaliana
Source: Gene Ontology annotations
Aspect: biological process
Evidence codes: IDA direct assay

The movement of one microtubule along another microtubule, where the motion is directed towards the plus ends of the microtubules.

Genes annotated directly (1):
- AT4G14330 (P-loop containing nucleoside triphosphate hydrolases superfamily protein): acts upstream of or within, IDA PMID:30902363

Identifier: GO:0031535
Parent terms: is a microtubule sliding
